Organism: Xenopus tropicalis
Source: Gene Ontology annotations
Aspect: molecular function
Evidence codes: IBA biological aspect of ancestor; IEA electronic annotation

Genes annotated directly (4):
- gls: enables, IEA; IBA
- cad (carbamoyl-phosphate synthetase 2, aspartate transcarbamylase, and dihydroorotase): enables, IEA
- nadsyn1 (NAD synthetase 1): enables, IEA; IBA
- gls2: enables, IEA; IBA

GO term: glutaminase activity
Catalysis of the reaction: L-glutamine + H2O = L-glutamate + NH4+.
Identifier: GO:0004359
Parent terms: is a hydrolase activity, acting on carbon-nitrogen (but not peptide) bonds, in linear amides
